proton-transporting V-type ATPase, V0 domain
Macaca mulatta, Gene Ontology annotations

A protein complex that forms part of a proton-transporting V-type ATPase and mediates proton transport across a membrane. The V0 complex consists of at least four different subunits (a,c,d and e); six or more c subunits form a proton-binding rotor ring.

Identifier: GO:0033179
Parent terms: is a proton-transporting two-sector ATPase complex, proton-transporting domain; part of proton-transporting V-type ATPase complex
Child terms with annotated genes: vacuolar proton-transporting V-type ATPase, V0 domain (7)
Aspect: cellular component
Evidence codes: IEA electronic annotation

Genes annotated directly: part of, IEA (14):
- ATP6V0A1 (ATPase H+ transporting V0 subunit a1)
- ATP6V0A2 (ATPase H+ transporting V0 subunit a2)
- ATP6V0A4 (ATPase H+ transporting V0 subunit a4)
- ATP6V0B (ATPase H+ transporting V0 subunit b)
- ATP6V0C (ATPase H+ transporting V0 subunit c)
- ATP6V0D1 (ATPase H+ transporting V0 subunit d1)
- ATP6V0D2 (ATPase H+ transporting V0 subunit d2)
- ATP6V0E1 (ATPase H+ transporting V0 subunit e1)
- ATP6V0E2 (ATPase H+ transporting V0 subunit e2)
- DPH2 (diphthamide biosynthesis 2)
- LOC114669790
- LOC114677611 (V-type proton ATPase 16 kDa proteolipid subunit c pseudogene)
- LOC712644
- TCIRG1 (T cell immune regulator 1, ATPase H+ transporting V0 subunit a3)
